Organism: Homo sapiens
Source: Enrichr library Rummagene signatures
Set type: gene sets mined from supplementary tables of open-access papers
Resource: https://rummagene.com/

Labelled up (72):
- ACSM3 (acyl-CoA synthetase medium chain family member 3)
- AFAP1L2 (actin filament associated protein 1 like 2)
- APEX2 (apurinic/apyrimidinic endodeoxyribonuclease 2)
- ARHGAP20 (Rho GTPase activating protein 20)
- ARV1 (ARV1 fatty acid homeostasis modulator)
- ASH2L (ASH2 like, histone lysine methyltransferase complex subunit)
- BIRC2 (baculoviral IAP repeat containing 2)
- BRIP1 (BRCA1 interacting DNA helicase 1)
- CAPN11 (calpain 11)
- CD2BP2 (CD2 cytoplasmic tail binding protein 2)
- CDR2L (cerebellar degeneration related protein 2 like)
- CFH (complement factor H)
- CHD7 (chromodomain helicase DNA binding protein 7)
- CLEC14A (C-type lectin domain containing 14A)
- CLU (clusterin)
- CNRIP1 (cannabinoid receptor interacting protein 1)
- CPVL (carboxypeptidase vitellogenic like)
- CRACD (capping protein inhibiting regulator of actin dynamics)
- CRHBP (corticotropin releasing hormone binding protein)
- CRK (CRK proto-oncogene, adaptor protein)
- CTNNA1 (catenin alpha 1)
- EPB42 (erythrocyte membrane protein band 4.2)
- EPOR (erythropoietin receptor)
- EREG (epiregulin)
- ETV5 (ETS variant transcription factor 5)
- FANCI (FA complementation group I)
- FASTKD2 (FASTK mitochondrial RNA regulator 2)
- FHL2 (four and a half LIM domains 2)
- FOSL1 (FOS like 1, AP-1 transcription factor subunit)
- FREM1 (FRAS1 related extracellular matrix 1)
- GPR137B (G protein-coupled receptor 137B)
- GTF3C3 (general transcription factor IIIC subunit 3)
- GULP1 (GULP PTB domain containing engulfment adaptor 1)
- HBB (hemoglobin subunit beta)
- HBD (hemoglobin subunit delta)
- HEG1 (heart development protein with EGF like domains 1)
- HYAL3 (hyaluronidase 3)
- IFI27 (interferon alpha inducible protein 27)
- IFI27L1 (interferon alpha inducible protein 27 like 1)
- IFI27L2 (interferon alpha inducible protein 27 like 2)
- KCNN4 (potassium calcium-activated channel subfamily N member 4)
- KCTD15 (potassium channel tetramerization domain containing 15)
- KIT (KIT proto-oncogene, receptor tyrosine kinase)
- LCA5L (lebercilin LCA5 like)
- MACIR (macrophage immunometabolism regulator)
- MECOM (MDS1 and EVI1 complex locus)
- MGP (matrix Gla protein)
- MGST1 (microsomal glutathione S-transferase 1)
- MLLT3 (MLLT3 super elongation complex subunit)
- MYCT1 (MYC target 1)
- NARS2 (asparaginyl-tRNA synthetase 2, mitochondrial)
- NFIA (nuclear factor I A)
- PLEKHA6 (pleckstrin homology domain containing A6)
- PLS3 (plastin 3)
- PLXDC2 (plexin domain containing 2)
- PUDP (pseudouridine 5'-phosphatase)
- RHOB (ras homolog family member B)
- SKIL (SKI like proto-oncogene)
- SLCO4A1 (solute carrier organic anion transporter family member 4A1)
- SOX7 (SRY-box transcription factor 7)
- STXBP6 (syntaxin binding protein 6)
- SYTL4 (synaptotagmin like 4)
- TBL3 (transducin beta like 3)
- TCF12 (transcription factor 12)
- TGM2 (transglutaminase 2)
- THNSL1 (threonine synthase like 1)
- TPST1 (tyrosylprotein sulfotransferase 1)
- TRMO (tRNA methyltransferase O)
- TSNAXIP1 (translin associated factor X interacting protein 1)
- TXNL4B (thioredoxin like 4B)
- UMPS (uridine monophosphate synthetase)
- ZNF184 (zinc finger protein 184)

Gene list: PMC5884424-NIHMS74384-supplement-Supplementary Table 6.Xlsx-Deg MPP Vs LMPP up-Unnamed 0
Study: PMC5884424
